AHCTF1 (AT-hook containing transcription factor 1)
Homo sapiens, ChEA3 tissue library, hematopoietic

Content: genes co-expressed with the factor in samples of this tissue

Co-expressed genes (300):
RPL29P14, AF003529.2, FABP5P14, SEM1P1, TRAJ40, CH17-39B16.1, GOLGA5, CSHL1, CSH2, GH2, CSH1, LRRC71, RPL23AP68, PGAM1P2, SMCR8, AC011043.1, AC006499.1, RP11-282M24.1, AKAP5, DDX56, GPR3, APC2, GTF2IRD1P1, FANCC, IGHJ2,
RP11-65B23.3, RP11-561C5.7, RPL29P2, AC009506.2, MICB, HSPD1P10, HMGB3P7, GFI1, ENDOD1, PSMC1P8, GUSBP8, SH3TC1, AC009487.6, HEXIM2, SLC27A4, RP11-295B17.6, ITSN2, RESF1, SSX2IP, RP11-554D15.2, CDK17, SCO1, RP11-272P10.3, PSMC1P3, TRIM51DP,
ARHGEF28, MRPL11, CLCN6, HNRNPLP1, EPHA10, MTCO1P54, SIMC1, CTA-246H3.11, PDE6D, RPS29P2, ASLP1, SLC25A26, TIMM22, RABL2B, SAAL1, SHANK2, RP11-10G15.4, CTD-2651B20.4, RDH8, SPRY1, DMRT3, OSBPL9P1, MARK3, NETO2, UPK1B,
SH3RF2, RAG1, SLC4A1APP1, RP11-304C12.4, CITED4, NBAS, CCDC177, CHMP7, RP11-432M8.8, OXTR, CA5B, PLXDC1, RP11-536C10.14, KCNJ13, HDAC1, HHIP, LINC00933, BRWD3, EGFEM1P, ABHD14B, SH2D4B, HCAR1, KRT19P2, AC133141.1, RP11-266L9.1,
VPS16, NRIP2, PSMC1, AC108059.4, LDHAL6EP, BTBD2, TSPAN32, MAP4K5, DPYS, FAM180B, SACK1F, BAZ1A, ASS1P5, FUT6, FAT1P1, LHX1, IGHD2-15, SRGAP2, CEP78, HMGN5, RP11-553K23.2, IL12B, POLR2J4, RP11-762H8.2, ZNF426,
SLMAP, HIGD1B, DBNL, IL27RA, HOOK3, RAB3IP, PAPLN, ANKS3, UGCG, STIP1P3, GAPDHP41, CAPNS2, AC240274.1, MRPL30P1, ATF7IP, AIMP1, ZNF211, P4HA3, GRTP1, RPL31P49, RP3-432I18.1, MS4A10, CPLX4, AC107081.1, ASPA,
SLC9B1, KCTD3, POLG2, RP11-316E14.2, ASAP3, SLK, CHRM5, PLEKHG6, NRL, AGAP1, ANKRD16, HOOK2, HTT, AL022397.1, CD9, G3BP1, OR11A1, ZNF121, RPL30P11, TEN1-CDK3, BNIP3P28, DPP8, TIMM17BP1, RPS4XP5, RP11-130N24.2,
ZDHHC17, SRPK1, RP11-848P1.7, PGAM1P3, NPY, RP5-837M10.1, ZNF707, RPL23AP73, BAZ2B, TACC1, FRG1, OARD1, PPIAP14, HEMK2, KCTD1, CTSL3P, KARS1P3, EEF1A1P15, FBXW12, AHCYL2, AC008565.1, UQCRC2P1, PM20D2, CPT1B, ZNF880,
ANKRD65, BTK, RPS11P1, FUT1, SCTR, GLB1L, HNRNPCP1, KCNMB3, CDX4, SLC7A6OS, ATCAY, NKAPP1, THUMPD3, HLX, ZCWPW2, ZNF106, RP11-573M3.3, ODCP, APBB2, UVSSA, LIMK2, CTB-133G6.1, PPP1R3F, AGBL3, NKIRAS2,
ZNF555, TOPORS, A1BG, AUP1, RP4-641G12.4, RP11-676M6.1, WNT10A, ZNF626, ARSK, PPIL4, IZUMO3, PIWIL3, AC083899.1, RP11-566K19.12, SLC25A41, AURKC, TXK, DDIT3, SYNGR1, ADCY4, OR51J1, CLCN3P1, SMC5, PXK, BTNL8,
UQCRC2, IGHVII-23-1, C1GALT1P3, SLC51A, CYP7A1, TFDP2, CH17-8C20.5, RP11-113C12.8, EEF1A1P34, BIK, RP11-1118M6.2, ASIC4, CACNB3, RP1L1, RPL23AP37, NPFFR1, ZNF274, ARID4A, RORA, ODF1, RBL1, TM9SF3, YWHAQP5, ZNF669, NDUFS1,
SAXO5, MRPL30, C8orf82, TMX3, ZNF876P, TM9SF4, AF228730.13, AC011380.8, GRM4, RP4-764D2.1, QRSL1P3, LMF1, RPL30P2, ERAP2, ARGFXP2, RPL7P51, RRP1, OSGIN1, ACER1, TRIM51FP, RASL11A, FAM161B, SDK2, RP11-231P20.6, FBXO27
